# hivep3

Organism: Homo sapiens
Source: Harmonizome dataset GeneRIF Biological Term Annotations
Set type: biological term
Association: gene-biological term associations from literature-supported statements describing functions of genes
Measurement: association by literature curation

human immunodeficiency virus type I enhancer binding protein 3. This gene encodes a member of the human immunodeficiency virus type 1 enhancer-binding protein family. Members of this protein family contain multiple zinc finger and acid-rich (ZAS) domains and serine-threonine rich regions. This protein acts as a transcription factor and is able to regulate nuclear factor kappaB-mediated transcription by binding the kappaB motif in target genes. This protein also binds the recombination signal sequence that flanks the V, D, and J regions of immunoglobulin and T-cell receptors. Alternate splicing results in both coding and non-coding transcript variants. [provided by RefSeq, Sep 2011] (NCBI Entrez Gene Database, 59269)

Genes (3):
- KDM8 (lysine demethylase 8 (putative))
- HIVEP3 (HIVEP zinc finger 3)
- PARK10 (Parkinson disease 10 (susceptibility))
